Organism: Homo sapiens
Source: Probes & Drugs

Targets (4):
- HTR1A (5-hydroxytryptamine receptor 1A): biochemical pActivity 5.16
- HTR2A (5-hydroxytryptamine receptor 2A): biochemical pActivity 6.67
- HTR2B (5-hydroxytryptamine receptor 2B): biochemical pActivity 6.26
- HTR2C (5-hydroxytryptamine receptor 2C): biochemical pActivity 6.75

Compound: Escaline (hydrochloride)
